Organism: Drosophila melanogaster
Source: FlyEnrichr library GO Biological Process 2018
Set type: genes annotated to a Gene Ontology biological process

Genes (22):
Cbl, CG10516, CG17030, CG8141, lsn, Nedd4, not, Npl4, Pink1, Prosalpha3T, Prosbeta2, Prosbeta5R1, Prosbeta5R2, Prosbeta7, Rpn12R, Rpn13R, Rpt6R, Ubc7, UbcE2H, Ube3a, Vps36, wech

Set: Prosbeta1
